Relations of Homo sapiens SSX2IP in curated interaction databases, through Pathway Commons

SSX2IP interacts with ABLIM1 (IntAct/BioGRID) [PMID 26638075]; ABLIM3 (IntAct/BioGRID) [PMID 25416956]; ACTN1 (BioGRID) [PMID 12446711]; ADSL (IntAct/BioGRID) [PMID 26638075]; AEN (IntAct/BioGRID) [PMID 25416956]; AFDN (BioGRID) [PMID 12446711]; AGBL4 (BioGRID) [PMID 36674791]; AHI1 (IntAct/BioGRID) [PMID 26638075]; AKTIP (IntAct/BioGRID) [PMID 26638075]; AMOT (BioGRID) [PMID 34079125]; AP1M1 (IntAct/BioGRID) [PMID 25416956]; ARNT2 (IntAct/BioGRID) [PMID 24722188]; ATOSA (IntAct/BioGRID) [PMID 25416956]; BCL6 (BioGRID) [PMID 27107012]; BEX2 (IntAct/BioGRID) [PMID 25416956]; BICD1 (BioGRID) [PMID 28718761]; BRCA1 (BioGRID) [PMID 25184681]; BRPF3 (BioGRID) [PMID 31753913]; BTRC (BioGRID) [PMID 25900982]; BYSL (IntAct/BioGRID) [PMID 25416956]; C11orf54 (IntAct/BioGRID) [PMID 25416956]; C19orf25 (IntAct/BioGRID) [PMID 26638075]; CAMSAP1 (IntAct/BioGRID) [PMID 26638075]; CAMSAP2 (BioGRID) [PMID 34079125]; CARD9 (IntAct/BioGRID) [PMID 25416956, 27107012].
SSX2IP interacts with CC2D2A (IntAct/BioGRID) [PMID 26638075]; CCAR1 (IntAct/BioGRID) [PMID 26638075]; CCDC138 (IntAct/BioGRID) [PMID 26638075]; CCDC14 (IntAct/BioGRID) [PMID 26496610, 34079125]; CCDC187 (BioGRID) [PMID 32296183]; CCDC198 (IntAct/BioGRID) [PMID 25416956]; CCDC85C (IntAct/BioGRID) [PMID 26638075]; CCHCR1 (IntAct/BioGRID) [PMID 25416956, 29892012]; CCNH (IntAct/BioGRID) [PMID 21988832, 25416956]; CCT7 (IntAct/BioGRID) [PMID 26638075]; CDC23 (IntAct/BioGRID) [PMID 25416956]; CDC42 (BioGRID) [PMID 21988832]; CDCA7L (IntAct/BioGRID) [PMID 25416956]; CDK5RAP2 (BioGRID) [PMID 34079125]; CENPH (IntAct/BioGRID) [PMID 26638075]; CENPJ (IntAct/BioGRID) [PMID 26638075]; CEP104 (IntAct/BioGRID) [PMID 26638075]; CEP120 (IntAct/BioGRID) [PMID 26638075]; CEP128 (IntAct/BioGRID) [PMID 26638075]; CEP131 (IntAct/BioGRID) [PMID 26638075]; CEP135 (IntAct/BioGRID) [PMID 26496610, 26638075, 34079125]; CEP162 (IntAct/BioGRID) [PMID 26638075]; CEP250 (BioGRID) [PMID 23443559]; CEP290 (IntAct/BioGRID) [PMID 26638075]; CEP350 (IntAct/BioGRID) [PMID 26638075].
SSX2IP interacts with CEP43 (IntAct/BioGRID) [PMID 26496610]; CEP55 (IntAct/BioGRID) [PMID 25416956, 26638075]; CEP63 (IntAct/BioGRID) [PMID 26638075]; CEP85 (IntAct/BioGRID) [PMID 26638075]; CEP89 (IntAct/BioGRID) [PMID 26638075]; CFAP184 (BioGRID) [PMID 33961781]; CHCHD3 (IntAct/BioGRID) [PMID 25416956]; CKAP2 (IntAct/BioGRID) [PMID 26638075]; CNOT1 (IntAct/BioGRID) [PMID 26638075]; CNOT9 (BioGRID) [PMID 29395067]; CNTRL (IntAct/BioGRID) [PMID 26638075]; CRNN (IntAct/BioGRID) [PMID 28514442, 33961781]; CSPP1 (IntAct/BioGRID) [PMID 26638075]; CTBP2 (BioGRID) [PMID 30585266]; CUL3 (BioGRID) [PMID 35563538]; CXCL6 (IntAct) [PMID 24397932]; DAXX (IntAct/BioGRID) [PMID 25416956]; DHX35 (IntAct/BioGRID) [PMID 26638075]; DNAJA3 (IntAct/BioGRID) [PMID 26638075]; DNAJB13 (BioGRID) [PMID 33957083]; DRG1 (IntAct/BioGRID) [PMID 25416956]; DVL1 (IntAct/BioGRID) [PMID 26638075]; DVL2 (IntAct/BioGRID) [PMID 26638075, 27107012, 34299191]; DVL3 (IntAct/BioGRID) [PMID 26638075]; DYNLL1 (IntAct/BioGRID) [PMID 26496610].
SSX2IP interacts with EAF2 (BioGRID) [PMID 27107012]; ECH1 (IntAct/BioGRID) [PMID 26638075]; EGLN3 (IntAct/BioGRID) [PMID 26972000]; EHHADH (IntAct/BioGRID) [PMID 25416956]; EIF4A2 (IntAct/BioGRID) [PMID 25416956]; EIF4ENIF1 (IntAct/BioGRID) [PMID 26638075]; ELAVL1 (BioGRID) [PMID 19322201]; ENTR1 (IntAct/BioGRID) [PMID 26638075]; ERAL1 (IntAct/BioGRID) [PMID 32296183]; F2R (IntAct) [PMID 26675238]; FAM120A (IntAct/BioGRID) [PMID 26638075, 33961781]; FAM120C (BioGRID) [PMID 29395067]; FAM124B (IntAct/BioGRID) [PMID 25416956]; FAM161A (IntAct/BioGRID) [PMID 25416956, 27107012]; FAM184A (BioGRID) [PMID 33957083]; FANCG (BioGRID) [PMID 27107012]; FANCL (IntAct/BioGRID) [PMID 25416956]; FBF1 (IntAct/BioGRID) [PMID 25416956, 26638075]; FMR1 (IntAct/BioGRID) [PMID 26638075]; FNDC11 (IntAct/BioGRID) [PMID 25416956]; FRMD6 (IntAct/BioGRID) [PMID 25416956]; GEM (IntAct/BioGRID) [PMID 25416956]; GFM2 (BioGRID) [PMID 32877691]; GOLGA1 (BioGRID) [PMID 34079125]; GOLGA2 (BioGRID) [PMID 27107012].
SSX2IP interacts with GOLGA8F (IntAct/BioGRID) [PMID 25416956]; GOLGA8G (IntAct) [PMID 25416956]; GPATCH1 (IntAct/BioGRID) [PMID 26638075]; GRAP2 (BioGRID) [PMID 27107012]; GSK3A (BioGRID) [PMID 36779422]; GSK3B (BioGRID) [PMID 36779422]; HAUS1 (IntAct/BioGRID) [PMID 26638075]; HAUS3 (IntAct/BioGRID) [PMID 26638075]; HAUS4 (IntAct/BioGRID) [PMID 26638075]; HAUS6 (IntAct/BioGRID) [PMID 26638075]; HAUS8 (IntAct/BioGRID) [PMID 26638075]; HDAC4 (IntAct/BioGRID) [PMID 32296183]; HERC2 (BioGRID) [PMID 25476789]; HNRNPC (IntAct/BioGRID) [PMID 30021884]; HNRNPLL (BioGRID) [PMID 26871637]; HOOK2 (IntAct) [PMID 34882091]; HOOK3 (IntAct/BioGRID) [PMID 26638075, 28718761]; IFT74 (IntAct/BioGRID) [PMID 26638075]; IKBKG (BioGRID) [PMID 21988832]; IMPG1 (BioGRID) [PMID 33961781]; INO80B (IntAct/BioGRID) [PMID 25416956]; IPO7 (IntAct/BioGRID) [PMID 26638075]; IPO8 (IntAct/BioGRID) [PMID 26638075]; IRAK1 (IntAct/BioGRID) [PMID 26638075]; KANK2 (IntAct/BioGRID) [PMID 26638075].
SSX2IP interacts with KAT5 (IntAct/BioGRID) [PMID 25416956]; KATNA1 (IntAct/BioGRID) [PMID 26638075]; KATNB1 (IntAct/BioGRID) [PMID 26638075]; KDM1A (IntAct/BioGRID) [PMID 23455924]; KIAA0753 (IntAct/BioGRID) [PMID 26638075]; KIAA1671 (IntAct/BioGRID) [PMID 26638075]; KIF14 (BioGRID) [PMID 31586073]; KIF7 (IntAct/BioGRID) [PMID 26496610, 26638075]; KIF9 (IntAct/BioGRID) [PMID 25416956]; KIFC3 (IntAct/BioGRID) [PMID 32296183]; KLHL42 (IntAct/BioGRID) [PMID 25416956]; KRT15 (IntAct/BioGRID) [PMID 25416956]; KRT18 (BioGRID) [PMID 34079125]; KRT19 (BioGRID) [PMID 34079125]; KRT31 (IntAct/BioGRID) [PMID 25416956]; KRT40 (IntAct/BioGRID) [PMID 25416956]; KRT8 (BioGRID) [PMID 34079125]; KRTAP10-7 (IntAct/BioGRID) [PMID 25416956]; LATS1 (IntAct/BioGRID) [PMID 25416956]; LATS2 (BioGRID) [PMID 24255178]; LCA5 (IntAct/BioGRID) [PMID 26638075]; LIMD1 (IntAct/BioGRID) [PMID 26638075]; LMO2 (IntAct/BioGRID) [PMID 25416956]; LRRC49 (IntAct/BioGRID) [PMID 26638075]; LUZP1 (IntAct/BioGRID) [PMID 26638075].
SSX2IP interacts with LZTS2 (IntAct/BioGRID) [PMID 28514442, 33961781]; MAP7D3 (IntAct/BioGRID) [PMID 26638075]; MAPRE1 (IntAct/BioGRID) [PMID 26496610]; MCM7 (BioGRID) [PMID 27107012]; MED4 (IntAct/BioGRID) [PMID 25281560]; MFAP1 (IntAct/BioGRID) [PMID 25416956]; MIB1 (IntAct/BioGRID) [PMID 26638075, 31462741]; MORN4 (IntAct/BioGRID) [PMID 25416956, 32296183]; MOS (IntAct/BioGRID) [PMID 25416956]; MRPL53 (IntAct/BioGRID) [PMID 25416956, 27107012]; MYC (BIND) [PMID 12808131]; NAA10 (IntAct/BioGRID) [PMID 25416956]; NAP1L4 (IntAct/BioGRID) [PMID 26638075]; NDC80 (BioGRID) [PMID 34079125]; NDEL1 (IntAct/BioGRID) [PMID 26638075]; NDN (BioGRID) [PMID 24722188, 26871637]; NEDD1 (IntAct/BioGRID) [PMID 26638075]; NIF3L1 (IntAct/BioGRID) [PMID 21516116]; NIN (IntAct/BioGRID) [PMID 26638075, 28718761]; NME7 (IntAct/BioGRID) [PMID 26638075]; NOL12 (IntAct/BioGRID) [PMID 25416956]; NTAQ1 (BioGRID) [PMID 27107012]; NTPCR (IntAct/BioGRID) [PMID 26638075]; NUMA1 (IntAct/BioGRID) [PMID 26638075]; OCRL (IntAct/BioGRID) [PMID 26638075].
SSX2IP interacts with ODF2 (IntAct/BioGRID) [PMID 26638075]; OFD1 (IntAct/BioGRID) [PMID 26496610, 26638075]; PCM1 (IntAct/BioGRID) [PMID 24397932, 26638075, 34079125]; PCNT (BioGRID) [PMID 34079125]; PDLIM5 (IntAct/BioGRID) [PMID 26638075]; PHC2 (IntAct/BioGRID) [PMID 25416956]; PIBF1 (IntAct/BioGRID) [PMID 26638075]; PIMREG (IntAct/BioGRID) [PMID 25416956]; PKN1 (IntAct/BioGRID) [PMID 25416956]; PLEKHG1 (IntAct/BioGRID) [PMID 26638075]; PLK1 (IntAct) [PMID 24397932]; PNMA1 (BioGRID) [PMID 27107012]; POC5 (IntAct/BioGRID) [PMID 26638075]; POLL (IntAct/BioGRID) [PMID 25416956]; PPP1R13B (IntAct/BioGRID) [PMID 26638075]; PRKAA1 (IntAct/BioGRID) [PMID 25416956]; PRKAB2 (BioGRID) [PMID 27107012]; PRMT6 (IntAct/BioGRID) [PMID 23455924]; PRNP (BioGRID) [PMID 36543142]; PRPF3 (IntAct/BioGRID) [PMID 32296183]; PRPF31 (IntAct/BioGRID) [PMID 25416956, 25910212]; PSMA1 (IntAct/BioGRID) [PMID 25416956]; PTAR1 (IntAct/BioGRID) [PMID 26638075]; PTCD3 (IntAct/BioGRID) [PMID 26638075]; PTPN22 (IntAct/BioGRID) [PMID 27880917].
SSX2IP interacts with RCN1 (IntAct/BioGRID) [PMID 26638075]; RET (BioGRID) [PMID 26638075, 34079125]; RHOBTB1 (BioGRID) [PMID 31871319]; RHOBTB2 (BioGRID) [PMID 31871319]; RINT1 (IntAct/BioGRID) [PMID 26638075]; RNF6 (BioGRID) [PMID 26871637]; RPGRIP1L (IntAct/BioGRID) [PMID 26638075]; RYBP (IntAct) [PMID 34316702]; SASS6 (IntAct/BioGRID) [PMID 26638075, 34079125]; SCLT1 (IntAct/BioGRID) [PMID 26638075]; SCNM1 (IntAct/BioGRID) [PMID 25416956, 27107012]; SDHAF2 (IntAct/BioGRID) [PMID 26496610]; SEC24B (IntAct/BioGRID) [PMID 26638075]; SEPTIN10 (BioGRID) [PMID 34079125]; SHFL (IntAct/BioGRID) [PMID 25416956, 32296183]; SIPA1L2 (IntAct/BioGRID) [PMID 26638075]; SMG7 (IntAct/BioGRID) [PMID 26638075]; SOX2 (BioGRID) [PMID 34732716]; SPICE1 (IntAct/BioGRID) [PMID 26638075]; SREK1 (IntAct/BioGRID) [PMID 26638075]; SSX2 (IntAct/BioGRID) [PMID 12007189, 25416956]; SSX2B (IntAct/BioGRID) [PMID 12007189, 25416956]; SSX3 (IntAct/BioGRID) [PMID 25416956]; STIL (IntAct/BioGRID) [PMID 26638075, 34079125]; SYT17 (IntAct/BioGRID) [PMID 25416956].
SSX2IP interacts with TAB1 (IntAct/BioGRID) [PMID 26638075]; TBC1D31 (IntAct/BioGRID) [PMID 26638075]; TBK1 (IntAct/BioGRID) [PMID 26638075]; TBP (BioGRID) [PMID 25416956]; TCHP (IntAct/BioGRID) [PMID 26638075]; TDRD3 (BioGRID) [PMID 29395067]; TEAD4 (BioGRID) [PMID 25416956, 26871637]; TFIP11 (IntAct/BioGRID) [PMID 25416956, 27107012, 31515488]; TGS1 (IntAct/BioGRID) [PMID 26496610]; TNIP1 (IntAct/BioGRID) [PMID 26638075]; TNRC6A (IntAct/BioGRID) [PMID 26638075]; TNRC6B (IntAct/BioGRID) [PMID 26638075]; TNRC6C (IntAct/BioGRID) [PMID 26638075]; TOP3B (IntAct/BioGRID) [PMID 25416956, 31515488]; TP53 (IntAct/BioGRID) [PMID 26638075]; TP53BP2 (IntAct/BioGRID) [PMID 25416956, 26638075]; TPGS1 (IntAct/BioGRID) [PMID 26638075]; TPTE2 (IntAct/BioGRID) [PMID 27880917]; TRIM26 (IntAct/BioGRID) [PMID 26638075]; TRIM37 (IntAct/BioGRID) [PMID 25416956, 26638075]; TRIM42 (IntAct/BioGRID) [PMID 25416956]; TRIM54 (IntAct/BioGRID) [PMID 25416956]; TRIM9 (IntAct/BioGRID) [PMID 26638075]; TRIP6 (IntAct/BioGRID) [PMID 26638075]; TSGA10IP (IntAct/BioGRID) [PMID 32296183].
SSX2IP interacts with TSTD2 (IntAct/BioGRID) [PMID 26871637]; TTC23 (IntAct/BioGRID) [PMID 25416956]; TTK (IntAct/BioGRID) [PMID 26638075]; TUBA1A (IntAct/BioGRID) [PMID 26638075]; TUBA8 (BioGRID) [PMID 25416956]; TUBB2A (IntAct/BioGRID) [PMID 26638075]; TUBB4B (BioGRID) [PMID 35271311]; TUBGCP3 (IntAct) [PMID 24397932]; TXLNG (IntAct/BioGRID) [PMID 26638075]; USP11 (IntAct/BioGRID) [PMID 19615732]; VCPIP1 (IntAct/BioGRID) [PMID 26638075]; VPS33B (BioGRID) [PMID 29778605]; WASHC2A (IntAct/BioGRID) [PMID 26638075]; WDR5 (IntAct/BioGRID) [PMID 25416956]; WDR83 (IntAct/BioGRID) [PMID 26638075]; WRAP73 (IntAct/BioGRID) [PMID 26186194, 26545777, 26638075, 26675238, 28514442, 33961781]; XIAP (IntAct/BioGRID) [PMID 25416956, 31515488]; XPO1 (BioGRID) [PMID 26673895]; XRCC3 (IntAct/BioGRID) [PMID 26496610]; XRN1 (IntAct/BioGRID) [PMID 26638075]; YWHAB (IntAct/BioGRID) [PMID 28514442, 35271311]; YWHAE (IntAct/BioGRID) [PMID 36931259]; YWHAG (IntAct/BioGRID) [PMID 28514442, 33961781, 35271311, 36931259]; YWHAH (IntAct/BioGRID) [PMID 28514442, 33961781, 36931259]; YWHAQ (IntAct/BioGRID) [PMID 21988832, 36931259].
SSX2IP interacts with YWHAZ (IntAct/BioGRID) [PMID 21988832, 36931259]; ZBTB24 (IntAct/BioGRID) [PMID 25416956]; ZFYVE26 (IntAct/BioGRID) [PMID 21516116]; ZGPAT (IntAct/BioGRID) [PMID 21516116, 25416956, 26871637]; ZMAT2 (IntAct/BioGRID) [PMID 25416956]; ZNF124 (IntAct/BioGRID) [PMID 25416956]; ZNF202 (IntAct/BioGRID) [PMID 32296183]; ZNF250 (IntAct/BioGRID) [PMID 25416956, 32296183]; ZNF3 (IntAct/BioGRID) [PMID 25416956]; ZNF408 (IntAct/BioGRID) [PMID 32296183]; ZNF417 (IntAct/BioGRID) [PMID 25416956]; ZNF438 (IntAct/BioGRID) [PMID 32296183]; ZNF587 (IntAct/BioGRID) [PMID 25416956]; ZNF648 (IntAct/BioGRID) [PMID 32296183]; ZNF688 (BioGRID) [PMID 26871637]; ZNF71 (BioGRID) [PMID 21516116]; ZNF785 (BioGRID) [PMID 26871637]; ZNF792 (IntAct/BioGRID) [PMID 25416956]; ZRSR2 (IntAct/BioGRID) [PMID 25416956, 26186194, 28514442, 33961781]; ZSCAN12 (IntAct/BioGRID) [PMID 25416956].